Phenotype: regulation of respiratory gaseous exchange
Species: Danio rerio
Database: ZFIN single-gene phenotypes, by affected structure or process
Description: Any process that modulates the frequency, rate or extent of the process of gaseous exchange between an organism and its environment.
Identifier: GO:0043576
Parent terms: is a regulation of multicellular organismal process
Regulates: regulates respiratory gaseous exchange by respiratory system
Aspect: biological process

Genes whose perturbation gives this phenotype (1):
- vhl (von Hippel-Lindau tumor suppressor): (increased occurrence) vhl<ihb2015001/ihb2015001> ZDB-PUB-150717-7
